Organism: Homo sapiens
Source: MSigDB 2026.2.Hs, GO biological process

Members (85):
- ASIC1 (acid sensing ion channel subunit 1)
- TRIM47 (tripartite motif containing 47)
- NCKIPSD (NCK interacting protein with SH3 domain)
- DOCK4 (dedicator of cytokinesis 4)
- RTN4 (reticulon 4)
- ABL1 (ABL proto-oncogene 1, non-receptor tyrosine kinase)
- CSMD2 (CUB and Sushi multiple domains 2)
- ZDHHC8 (zDHHC palmitoyltransferase 8)
- NLGN1 (neuroligin 1)
- RHOG (ras homolog family member G)
- CASKIN1 (CASK interacting protein 1)
- UBE2M (ubiquitin conjugating enzyme E2 M)
- NECTIN3 (nectin cell adhesion molecule 3)
- NTNG2 (netrin G2)
- NLGN2 (neuroligin 2)
- SHANK3 (SH3 and multiple ankyrin repeat domains 3)
- GRID2 (glutamate ionotropic receptor delta type subunit 2)
- PPP1R9B (protein phosphatase 1 regulatory subunit 9B)
- ABI3 (ABI family member 3)
- CRK (CRK proto-oncogene, adaptor protein)
- HTR4 (5-hydroxytryptamine receptor 4)
- ARHGEF9 (Cdc42 guanine nucleotide exchange factor 9)
- LRRTM2 (leucine rich repeat transmembrane neuronal 2)
- NAE1 (NEDD8 activating enzyme E1 subunit 1)
- RELN (reelin)
- SIGMAR1 (sigma receptor chaperone 1)
- CYFIP2 (cytoplasmic FMR1 interacting protein 2)
- EPHB2 (EPH receptor B2)
- IQSEC2 (IQ motif and Sec7 domain ArfGEF 2)
- MARK1 (microtubule affinity regulating kinase 1)
- PTPN1 (protein tyrosine phosphatase non-receptor type 1)
- C1QL2 (complement C1q like 2)
- PRICKLE1 (prickle planar cell polarity protein 1)
- SEMA4C (semaphorin 4C)
- LRFN1 (leucine rich repeat and fibronectin type III domain containing 1)
- DOCK10 (dedicator of cytokinesis 10)
- LRP4 (LDL receptor related protein 4)
- RAC3 (Rac family small GTPase 3)
- CRMP1 (collapsin response mediator protein 1)
- IL1RAP (interleukin 1 receptor accessory protein)
- PRICKLE2 (prickle planar cell polarity protein 2)
- ZDHHC12 (zDHHC palmitoyltransferase 12)
- WNT5A (Wnt family member 5A)
- CARMIL3 (capping protein regulator and myosin 1 linker 3)
- PTPRS (protein tyrosine phosphatase receptor type S)
- LZTS1 (leucine zipper tumor suppressor 1)
- SLC12A5 (solute carrier family 12 member 5)
- PTK2B (protein tyrosine kinase 2 beta)
- CPEB3 (cytoplasmic polyadenylation element binding protein 3)
- S1PR2 (sphingosine-1-phosphate receptor 2)
- RTN4R (reticulon 4 receptor)
- WNT7A (Wnt family member 7A)
- GAP43 (growth associated protein 43)
- CBLN1 (cerebellin 1 precursor)
- UBE3B (ubiquitin protein ligase E3B)
- NLGN3 (neuroligin 3)
- LRFN4 (leucine rich repeat and fibronectin type III domain containing 4)
- GNA13 (G protein subunit alpha 13)
- PUM2 (pumilio RNA binding family member 2)
- PTEN (phosphatase and tensin homolog)
- SYNDIG1 (synapse differentiation inducing 1)
- RAC1 (Rac family small GTPase 1)
- NRXN2 (neurexin 2)
- FAM107A (family with sequence similarity 107 member A)
- SPTBN2 (spectrin beta, non-erythrocytic 2)
- CRIPT (CXXC repeat containing interactor of PDZ3 domain)
- CDH2 (cadherin 2)
- NRXN3 (neurexin 3)
- CRKL (CRK like proto-oncogene, adaptor protein)
- ARHGEF15 (Rho guanine nucleotide exchange factor 15)
- NEDD8 (NEDD8 ubiquitin like modifier)
- SENP1 (SUMO specific peptidase 1)
- NPTX1 (neuronal pentraxin 1)
- LRRC4B (leucine rich repeat containing 4B)
- NUMBL (NUMB like endocytic adaptor protein)
- LATS1 (large tumor suppressor kinase 1)
- ASIC2 (acid sensing ion channel subunit 2)
- MAP1B (microtubule associated protein 1B)
- C1QL3 (complement C1q like 3)
- NEURL1 (neuralized E3 ubiquitin protein ligase 1)
- DOCK1 (dedicator of cytokinesis 1)
- VPS35 (VPS35 retromer complex component)
- ARHGAP33 (Rho GTPase activating protein 33)
- ARHGAP32 (Rho GTPase activating protein 32)
- NRXN1 (neurexin 1)

Gene set: GOBP_POSTSYNAPSE_ASSEMBLY
postsynapse assembly
Exact source: GO:0099068
